Organism: Homo sapiens
Source: Rat Genome Database disease ontology annotations
Evidence codes: IAGP association of genotype and phenotype

Genes annotated directly (3):
- SCN1B (sodium voltage-gated channel beta subunit 1): IAGP from ClinVar
- SCN5A (sodium voltage-gated channel alpha subunit 5): IAGP from ClinVar PMID:11748104
- MYH6 (myosin heavy chain 6): IAGP from ClinVar PMID:25741868

Disease: Cardiac Conduction Defect, Nonspecific
Identifier: DOID:9000060
Parent terms: is a Cardiac Conduction Defect
